# ATF3 (activating transcription factor 3) (part 5 of 6)

Organism: Homo sapiens
Source: UniBind robust binding sites
Method: ChIP-seq peaks with a well-placed motif match, within 1000 bases of a transcription start site; from most of the collection's experiments

Genes with a site, most supported first, continued:
SOX5, ITPR2, STK38L, PTHLH, CAPRIN2, AC010198.1, ENSG00000226472, ENSG00000290531, SNORA75, DENND5B-AS1, AC016957.2, AC048344.4, AC087588.2, ENSG00000274293, ALG10B, RPL7AP74, ZCRB1, PRICKLE1, AC012038.1, LOC100419293, RPL13AP21, AMIGO2, PCED1B, PCED1B-AS1, ENSG00000257924,
PFKM, AC074029.3, ASB8, ENSG00000257848, CACNB3, WNT1, DDN, DDN-AS1, TUBA1B, MCRS1, AQP5, AQP6, ENSG00000257531, LARP4, TMT1A, LETMD1, POU6F1, AC068987.1, AC068987.2, TMDD1, ATG101, ENSG00000257137, LINC00592, KRT7, ENSG00000258253,
KRT78, ENSG00000241146, SPRYD3, CSAD, ZNF740, SLC61A1, PFDN5, ENSG00000288663, ATF7, ATF7-NPFF, CALCOCO1, CISTR, HOXC6, ENSG00000273046, CBX5, HNRNPA1, ENSG00000289154, NFE2, MUCL1, OR6C70, ITGA7, ORMDL2, SARNP, RAB5B, SUOX,
PA2G4, SMARCC2, AC073896.4, COQ10A, ENSG00000144785, CNPY2, GLS2, ENSG00000285528, SNORD59A, NACA, NEMP1, NAB2, GLI1, LOC124902947, MIR616, DTX3, ENSG00000287908, AGAP2-AS1, CYP27B1, MON2, ENSG00000258117, RXYLT1, SRGAP1, AC025576.2, ENSG00000288665,
MSRB3, LOC105369187, RPL21P18, LLPH, LLPH-DT, IRAK3, ENSG00000256077, ENSG00000251301, ENSG00000257818, FRS2, KCNMB4, AC025575.1, AC089984.1, AC090109.1, RNU6-1012P, ENSG00000257364, CAPS2, GLIPR1, PHLDA1, ENSG00000257839, RPL21P98, E2F7, ENSG00000257894, SNRPGP20, MIR4699,
ALX1, LOC100129589, NTS, AC079598.1, LOC100420011, LOC100287355, AC010201.1, AC126178.1, LINC02392, LOC124903074, LUM, EEA1, ENSG00000256393, NUDT4, ENSG00000257252, PLXNC1, AC073655.3, METAP2, PGAM1P5, SNRPF, SNRPF-DT, CDK17, RN7SKP11, AC007513.1, CFAP54,
MIR4303, APAF1, AC069437.1, BLTP3B, NR1H4, AC063947.1, SPIC, WASHC3, AC026108.1, ENSG00000257994, LINC02401, AC025265.2, HSP90B1, TTC41P, MIR3652, ENSG00000257193, EID3, CHST11, APPL2, RNU7-94P, TCP11L2, POLR3B, AC079385.2, ENSG00000257119, TMEM263,
MTERF2, PRDM4, AC126177.3, ENSG00000257221, USP30, UNG, ACACB, KCTD10, UBE3B, FAM222A-AS1, TCHP, ATP2A2, ENSG00000289311, RAD9B, ENSG00000278993, PPTC7, TCTN1, CCDC63, MYL2, BRAP, ACAD10, NAA25, RPL6, OAS1, DTX1,
DRC10, TPCN1, AC009731.1, LOC105369995, TBX3, AC079384.1, LINC00173, FBXO21, RFC5, VSIG10, SRRM4-AS1, HSPB8, BICDL1, GCN1, PXN, RNU4-1, SIRT4, AC003982.1, DYNLL1, NRAV, CABP1, CABP1-DT, ANAPC5, ENSG00000256742, TMEM120B,
RHOF, SETD1B, LINC01089, RPL21P1, CCDC62, ARL6IP4, CDK2AP1, AC145423.3, TMED2, ENSG00000247373, TCTN2, CCDC92, ZNF664, ENSG00000274874, NCOR2, RNU6-927P, AC122688.2, LINC02359, ENSG00000256292, ENSG00000265061, SLC15A4, ENSG00000256906, ENSG00000279478, ADGRD1, ENSG00000279940,
ENSG00000256810, ENSG00000279388, ENSG00000279455, ENSG00000279283, AC137590.2, AC138466.1, LINC02361, ENSG00000280311, ANKLE2, CHFR, ENSG00000236617, ZNF26, ST6GALNAC4P1, GJB2, CRYL1, IL17D, AL161772.1, ENSG00000233780, SAP18, LOC124900339, MICU2, LINC00327, LOC124903135, C1QTNF9B, LOC101927375,
PSPC1P2, RNF17, CPAP, MTMR6, NUP58, AL590787.1, AL138966.2, USP12, ENSG00000230641, RNY1P1, ENSG00000289827, CDX2, ENSG00000232117, ENSG00000279499, KATNAL1, AL353648.1, AL139383.1, SOHLH2, ENSG00000215486, LINC00547, UFM1, MRPS31, WBP4, RGCC, DGKH,
ENSG00000237263, ENSG00000283554, DNAJC15, NRAD1, ENSG00000225727, SNORA31B, AL138963.1, ZC3H13, CPB2-AS1, ENSG00000251106, LINC00563, LPAR6, SETDB2, SPRYD7, ENSG00000273612, ENSG00000273541, GUCY1B2, CTAGE3P, MRPS31P5, VPS36, ENSG00000289475, ENSG00000234421, PCDH17, ENSG00000288765, DIAPH3-AS1,
ENSG00000223815, TARDBPP2, ENSG00000237849, ENSG00000289644, ENSG00000223880, TBC1D4, LMO7, RPL7P44, ENSG00000228002, CLN5, ENSG00000283208, FBXL3, MYCBP2-AS1, SCEL, SLAIN1, EDNRB, OBI1-AS1, RBM26, RBM26-AS1, NDFIP2, NDFIP2-AS1, GPC6, AL354811.1, ENSG00000286334, GPR183,
MIR623, PCCA, ENSG00000274605, ENSG00000287330, NALCN-AS1, ITGBL1, TEX30, EFNB2, AL445649.1, LINC00676, AL355810.1, AL355974.1, COL4A2-AS1, NAXD, NAXD-AS1, SPACA7BP, LOC105370364, ENSG00000235280, ENSG00000289354, LDHBP1, TFDP1, ENSG00000260910, AL160396.1, CDC16, OR11G2,
ANG, RNASE4, ENSG00000259171, ENSG00000259130, METTL17, SLC39A2, LOC101929718, AL161668.1, ENSG00000258722, TRAV13-2, TRAV17, AC244502.3, TRAJ24, TRAJ23, DAD1, OXA1L, OXA1L-DT, SLC7A7, HAUS4, MIR4707, PSMB5, ENSG00000270433, ENSG00000290642, SLC22A17, AP1G2,
RNF31, PSME2, ENSG00000259529, ENSG00000289757, TM9SF1, ENSG00000288820, GMPR2, NEDD8, NEDD8-MDP1, TGM1, NFATC4, KHNYN, CBLN3, HECTD1, AL352984.1, AL136298.1, ENSG00000258897, SNX6, PSMA6, NFKBIA, PAX9, MIPOL1, GEMIN2, TRAPPC6B, GLRX5P3,
DOCK11P1, FKBP3, FANCM, MIS18BP1, POLE2, KLHDC2, RN7SL3, RNU6-189P, CDKL1, AL359397.1, LOC124903423, PYGL, GNG2, PTGER2, ENSG00000289424, ERO1A, ENSG00000258993, DDHD1, DDHD1-DT, AL365295.1, LINC02331, CDKN3, CGRRF1, GCH1, MAPK1IP1L,
KTN1, TMEM260, AL161757.3, AP5M1, EXOC5, NAA30, LINC00216, TOMM20L, ENSG00000258658, RTN1, DHRS7, ENSG00000258563, PRKCH, PRKCH-AS1, LOC124900352, WDR89, LOC105370532, SGPP1, SYNE2, ESR2, AKAP5, PLEKHG3, RPPH1-2P, FNTB, FUT8,
ENSG00000276116, PIGH, VTI1B, ENSG00000258531, ENSG00000289180, DDX18P1, SUSD6, SLC10A1, SMOC1, ADAM21, SYNJ2BP, SYNJ2BP-COX16, TTC9, TTC9-DT, ENSG00000259115, ENSG00000258689, MAP3K9, LOC124903342, AC004828.1, DPF3, PAPLN, ENSG00000133961, AC005280.2, ENSG00000285006, ACOT1,
ACOT2, ACOT6, DNAL1, PNMA1, COQ6, FAM161B, ABCD4, ZC2HC1C, NEK9, AL049780.2, RNU4ATAC14P, FOS, BATF, FLVCR2, IFT43, ESRRB, VASH1, ENSG00000258569, ANGEL1, RN7SL356P, POMT2, GSTZ1, AHSA1, VIPAS39, SPTLC2,
DIO2, DIO2-AS1, CEP128, ENSG00000258675, SEL1L, AL049775.2, AL049775.3, LINC02328, PTPN21, AL162171.1, FOXN3-AS1, PSMC1, ENSG00000287663, FBLN5, TRIP11, UBR7, ASB2, OTUB2, SERPINA11, SERPINA12, SERPINA13P, AL121612.1, DICER1, CLMN, GLRX5,
SNHG10, LOC124903372, ENSG00000259084, ENSG00000275033, BDKRB1, RNU2-33P, AK7, AL137786.3, LINC02325, HHIPL1, DEGS2, DLK1, MIR370, SNORD113-7, SNORD114-1, ENSG00000200832, SNORD114-14, SNORD114-16, SNORD114-15, SNORD114-17, LOC124903417, LOC124903420, SNORD114-29, SNORD114-31, LOC124903421,
AL355836.2, DYNC1H1, HSP90AA1, ENSG00000289862, AMN, EXOC3L4, TNFAIP2, ENSG00000259717, ENSG00000270705, AL161669.3, ENSG00000270591, PPP1R13B, PPP1R13B-DT, MIR203A, MIR203B, AL512357.1, MIR4710, INF2, ADSS1, AL583722.2, LOC124903398, BTBD6, BRF1, RPS20P33, ENSG00000273894,
IGHV3-41, ENSG00000279628, NIPA1, CYFIP1, TUBGCP5, GOLGA6L2, ENSG00000259300, TJP1, AC022613.2, LINC02352, AC009268.3, LPCAT4, ACTC1, GJD2-DT, LOC105370764, ENSG00000280396, NUTF2P6, CDIN1, MEIS2, LINC01852, TSLIG3B, ENSG00000175779, ENSG00000259409, AC020658.3, RPL9P27,
GCHFR, C15orf62, ENSG00000251161, OIP5-AS1, RTF1, LTK, JMJD7-PLA2G4B, JMJD7, AC020659.2, TMEM87A, GANC, ENSG00000258461, RNU6-188P, SNAP23, TMEM62, TUBGCP4, ZSCAN29, SERINC4, HYPK, FRMD5, ENSG00000259595, SORD, ENSG00000259418, DUOXA1, ENSG00000235390,
RNU6-953P, ENSG00000259354, CEP152, ENSG00000259700, SECISBP2L, DTWD1, FAM227B, SLC27A2, GABPB1, GABPB1-IT1, ENSG00000259773, AP4E1, AC020891.1, LYSMD2, TMOD3, BCL2L10, ENSG00000259709, GNB5, ENSG00000259577, WDR72, ENSG00000280362, RAB27A, AC018926.2, DNAAF4, DNAAF4-CCPG1,
PYGO1, ENSG00000285805, AC090518.1, ZNF280D, ENSG00000279683, LINC03065, TCF12, ENSG00000285253, ENSG00000278513, MINDY2, MINDY2-DT, ENSG00000259393, MYO1E, GTF2A2, BNIP2, ENSG00000259238, ENSG00000259557, MIR190A, TPM1, ENSG00000259498, LACTB, APH1B, OAZ2, PIF1, AC013553.3,
SLC24A1, INTS14, AC011939.3, ZWILCH, RPL4, ENSG00000259347, SMAD3-AS1, AAGAB, IQCH, LOC105370873, MIR629, AC026583.1, ENSG00000235420, LRRC49, LARP6, THAP10, ENSG00000260173, ENSG00000243007, STRA6, SEMA7A, CLK3, AC100835.1, CPLX3, FAM219B, SCAMP5,
LOC124900369, SNUPN, SNX33, ENSG00000246877, ENSG00000278991, ENSG00000280359, AC090260.1, DNAJA4-DT, SKIC8, AC090607.5, IREB2, CHRNA5, ENSG00000279421, CHRNA3, ENSG00000261303, MORF4L1, RASGRF1, TMED3, ENSG00000288592, ST20-MTHFS, ENSG00000288604, FDPSP9, ENSG00000270919, MIR5572, MIR549A,
TLNRD1, ENSG00000277782, IL16, LOC105370921, ENSG00000237550, AP3B2, SNHG21, AC105339.6, FSD2, C15orf40, ENSG00000260608, ENSG00000288850, BTBD1, MIR4515, TUBAP4, UBE2Q2P7, AC136698.1, ENSG00000290688, ENSG00000230373, ENSG00000291260, UBE2Q2P1, LINC00933, ENSG00000291028, ENSG00000176700, ENSG00000291159,
ENSG00000254779, LOC105370947, WDR73, SEC11A, AC012291.2, SLC28A1, AKAP13, MIR1276, LOC105370954, MRPS11, MRPL46, LINC01586, MFGE8, ENSG00000261549, TICRR, KIF7, PLIN1, WDR93, PEX11A, AC079075.1, MESP1, ZNF710-AS1, SEMA4B, ENSG00000275674, ZNF774,
MAN2A2, SLCO3A1, ENSG00000272888, ENSG00000289200, MIR3175, ENSG00000280048, AC012409.1, NR2F2, ENSG00000259320, FAM169BP, ENSG00000259424, AC118658.1, ENSG00000261054, ENSG00000259341, LYSMD4, ENSG00000259205, LOC102723335, ASB7, SELENOS, SNRPA1, SNRPA1-DT, PCSK6, PCSK6-AS1, TARS3, POLR3K,
SNRNP25, MPG, LUC7L, PGAP6, RPL23AP5, DECR2, RAB11FIP3, CAPN15, ENSG00000277142, MCRIP2, RHBDL1, JMJD8, Z92544.2, HAGHL, RPUSD1, CHTF18, AC009041.1, TELO2, ENSG00000280231, JPT2, MAPK8IP3, MRPS34, EME2, NDUFB10, TRAF7,
SNORD60, SNHG19, ENSG00000281010, CCNF, TEDC2-AS1, CEMP1, MIR3178, PRSS27, SRRM2, SRRM2-AS1, SNORA3C, PRSS30P, PRSS22, AC003965.2, FLYWCH2, ENSG00000289222, PKMYT1, HCFC1R1, THOC6, ZNF205, ZNF213, ZNF213-AS1, AJ003147.1, TIGD7, ZNF75A,
AC025283.2, ZNF174, ZSCAN32, ZNF597, SLX4, CREBBP, TFAP4, ENSG00000288935, NMRAL1, MGRN1, ENSG00000260289, ENSG00000260764, USP7, AC087190.1, AC007221.1, EMP2, NUBP1, ENSG00000289073, RMI2, LOC105371083, ENSG00000262420, ENSG00000260488, ENSG00000175604, ENSG00000259899, AC009134.1,
BFAR, ENSG00000280429, ENSG00000279415, ARL6IP1, ENSG00000260342, TMC7, ENSG00000260430, ITPRIPL2, ENSG00000261427, LOC124903658, TMC5, ENSG00000263237, AC005632.6, AC005632.5, METTL9, AC005632.3, OTOA, AC009021.2, SCNN1G, SCNN1B, PALB2, DCTN5, PLK1, ENSG00000279276, ENSG00000271105,
KDM8, SGF29, AC020765.2, NPIPB8, ATXN2L, AC145285.3, ATP2A1, ATP2A1-AS1, RABEP2, NFATC2IP, ENSG00000291188, SLC7A5P1, ENSG00000288632, KIF22, PAGR1, KCTD13, TMEM219, TBX6, GDPD3, ITGAL, ZNF785, AC093249.2, ENSG00000288983, ENSG00000260899, TMEM265,
HSD3B7, ZNF646, AC009088.3, PRSS36, FUS, ITGAX, COX6A2, AC026471.5, AC074050.2, CLUHP3, LINC01566, ENSG00000290413, RNU6-845P, SHCBP1, MYLK3, DNAJA2, DNAJA2-DT, PHKB, ITFG1, AC007599.2, LINC02192, ENSG00000260450, LONP2, LOC105371240, CNEP1R1,
AC007610.2, LINC02168, LINC02128, AC009166.1, AKTIP, AC106742.1, ENSG00000289307, MMP2, ENSG00000228695, CES1P1, CES5A, GNAO1, GNAO1-DT, MIR3935, NUDT21, MT1F, NUP93, CFAP69P1, CPNE2, CCL22, CX3CL1, POLR2C, DOK4, RNU6-20P, SPMIP8,
MMP15, GINS3, AC009118.2, RNU6-103P, NDRG4, SETD6, ENSG00000289004, AC092138.1, BEAN1-AS1, TK2, CKLF, ENSG00000260650, NAE1, CIAO2B, CES2, MATCAP1, ELMO3, ZDHHC1, AC027682.2, AC027682.3, AC027682.4, GFOD2, THAP11, DPEP3, DPEP2NB,
AC020978.6, ENSG00000279621, SLC7A6OS, PRMT7, ZFP90, CDH3, CDH3-AS1, AC099314.1, ENSG00000271129, HAS3, LOC100420066, NFAT5, MIR1538, NQO1-AS1, NOB1, ENSG00000291265, RN7SL279P, ENSG00000221514, IL34, ENSG00000279412, CALB2, ENSG00000261348, CHST4, TAT-AS1, PHLPP2,
AC009097.4, AC009097.3, IST1, ENSG00000289937, AC009087.1, DHX38, TXNL4B, AC009075.1, ENSG00000260664, ENSG00000279757, ENSG00000279591, ZFHX3, RPS10P23, GLG1, MLKL, FA2H, AC099508.1, RPS4Y1P1, BCAR1, TMEM170A, ENSG00000261717, DUXB, VN2R10P, AC009139.1, NUDT7,
CLEC3A, WWOX, AC079414.3, RPS3P7, ENSG00000279732, ENSG00000279378, DYNLRB2, ENSG00000259867, C16orf46-AS1, C16orf46, ENSG00000245059, MIR7854, AC092142.2, SDR42E1, ENSG00000261235, MPHOSPH6, ENSG00000261029, AC099506.3, LOC101928417, ENSG00000261471, KLHL36, AC018695.9, RNU1-103P, AC135012.2, ENSG00000260795,
ENSG00000289423, AC136285.3, FBXO31, MIR6775, SLC7A5-AS1, SLC7A5, ENSG00000260420, AC134312.6, MVD, SNAI3-AS1, ENSG00000224888, PIEZO1, CBFA2T3, AC092120.1, RNU6-430P, CMPK1P2, ENSG00000197912, RPL13, ENSG00000200084, VPS9D1-AS1, ZNF276, DRC4, RPH3AL, ENSG00000262294, MYO1C,
TLCD2, MIR22, DPH1, MIR212, MIR132, HIC1, ENSG00000262810, RN7SL624P, AC090617.2, LOC101927839, SMG6, METTL16, PAFAH1B1, HASPIN, SPNS3, GGT6, ARRB2, MED11, AC091153.4, CHRNE, RNF167, SLC25A11, AC004771.4, ENSG00000227495, ENSG00000262495,
ZFP3, ZFP3-DT, ZNF232, ZNF232-AS1, ZNF594, ZNF594-DT, NUP88, RPAIN, DERL2, MIS12, BTF3P14, LOC105371509, PITPNM3, TXNDC17, KIAA0753, LOC122526780, SLC13A5, ALOX12P2, BCL6B, CLDN7, ENSG00000262302, SPEM3, ENSG00000286007, FGF11, CHRNB1,
ZBTB4, ENSG00000181222, SHBG, FXR2, DNAH2, ENSG00000275011, ENSG00000214999, VAMP2, RANGRF, RPL26, ENSG00000263809, ENSG00000288750, AC118755.1, RCVRN, AC005291.2, SCO1, ADPRM, ARHGAP44, ARHGAP44-AS1, ELAC2, MIR548H3, HS3ST3A1, MGC12916, AC002553.1, NCOR1,
PIGL, AC093484.2, ENSG00000239203, AC093484.4, SNORD49A, SRP68P1, ENSG00000272815, FAM106C, ENSG00000290698, ENSG00000260328, AC104024.4, MPRIP, ENSG00000225442, RASD1, PEMT, ALKBH5, LLGL1, FLII, ENSG00000154874, ENSG00000291090, RN7SL627P, ENSG00000262681, LOC124903956, LYRM9, ENSG00000266202,
AC061975.7, PYY2, TMEM97, AC015917.2, SLC46A1, UNC119, ALDOC, BLTP2, AC010761.2, ERAL1, FAM222B, DHRS13, PHF12, TP53I13, ABHD15, ENSG00000290082, ANKRD13B, AC104564.4, CRLF3, TEFM, ENSG00000265743, ENSG00000290858, AC007923.4, LNCMB1, CDK5R1,
AC079336.1, AC079336.4, ENSG00000279781, ENSG00000264458, CCL2, CCL8, TMEM132E, TMEM132E-DT, SLFN5, AC022916.1, ENSG00000267315, PEX12, ENSG00000275688, CCL15, CCL3, LOC105371749, ZNHIT3, GGNBP2, AC243585.1, HNF1B, PIP4K2B, ENSG00000244086, LRRC37A11P, ENSG00000266013, RDM1P5,
MED1, CDK12, PNMT, SNORD124, MIR6884, MED24, RNA5SP441, TOP2A, ENSG00000279806, SMARCE1, AC073508.3, KRTAP2-3, KRTAP4-6, KRTAP4-1, KRT34, AC019349.1, LINC00974, HAP1, JUP, KLHL11, DNAJC7, RAB5C, ENSG00000267261, ENSG00000267658, AC099811.4,
CAVIN1, TUBG1, RETREG3, TUBG2, AC100793.2, CNTNAP1, CCR10, VPS25, CNTD1, COA3, AOC2, RPL27, TMEM106A, RNU2-4P, DHX8, MPP3, PYY, NAGS, TMEM101, UBTF, AC003102.1, ENSG00000288877, FZD2, GJC1, KIF18B,
ENSG00000267334, NMT1, DCAKD, HEXIM2, ENSG00000224505, SPATA32, ARHGAP27, STH, WNT3, TBKBP1, SCRN2, SP2, ENSG00000264920, AC018521.2, ENSG00000289599, SNX11, AC036222.1, LOC124904116, IGF2BP1, AC091133.3, AC091180.5, NGFR, SPATA20, AC005921.2, ANKRD40CL,
AC007638.1, PCTP, AC007114.2, ENSG00000280028, MRPS23, ENSG00000280233, DYNLL2, DYNLL2-DT, MIR142, MIR142HG, SEPTIN4, VMP1, PTRH2, RNU6-450P, RNFT1, RNFT1-DT, LOC105371856, AC005828.5, STRADA, GH2, GH1, PRR29, POLG2, ENSG00000270714, ENSG00000290457,
AMZ2P1, CEP112, RNA5SP444, RN7SL735P, ENSG00000289587, AC006947.1, AC005544.2, RPL36AP48, AC007448.3, ABCA8, ABCA9, ABCA6, ABCA5, MAP2K6, ENSG00000267653, SOX9, SOX9-AS1, LINC02003, ENSG00000234721, LOC107985074, ENSG00000236770, AC064805.1, NAT9, SLC38A12, CDR2L,
ATP5PD, KCTD2, ARMC7, SUMO2, NUP85, MIF4GD, MIF4GD-DT, SMIM5, ERLN, ITGB4, TRIM47, FBF1, ZACN, FOXJ1, RNF157-AS1, RNU6-24P, PRPSAP1, RHBDF2, ENSG00000267084, LOC105274304, MIR636, AC016168.4, RNU4-47P, AC111182.1, MIR4316,
TNRC6C, TK1, AFMID, BIRC5, ENSG00000279886, PGS1, LOC124900399, DNAH17, ENSG00000289922, LGALS3BP, C1QTNF1, RBFOX3, LINC01978, EIF4A3, ENSG00000279259, ENSG00000213128, ENSG00000280351, BAIAP2-DT, SLC38A10, TMEM105, ENSG00000279692, ACTG1, ENSG00000289182, FSCN2, FAAP100,
AC145207.2, ANAPC11, ALYREF, RAC3, DCXR, DCXR-DT, RFNG, DUS1L, FASN, CCDC57, MIR6787, TEX19, HEXD, OGFOD3, AC124283.1, TBCD, METRNL, CLUL1, AP001178.3, EMILIN2, ENSG00000289061, MYL12B, ENSG00000266373, LINC00667, ENSG00000264575,
AP001496.2, ZBTB14, ARHGAP28, AP005210.1, PTPRM, AP005900.1, AP000864.1, RALBP1, PPP4R1, ENSG00000263627, AP005271.1, NAPG, ENSG00000267165, ENSG00000267661, ENSG00000267480, ANKRD62, LOC100533852, AP005482.3, CEP192, ENSG00000266969, LDLRAD4-AS1, AP005131.2, RNU6-316P, ENSG00000263748, SNRPD1,
MIR320C1, ABHD3, MIR133A1, AC091043.1, RPS4XP18, NPC1, LAMA3, LINC02958, TTC39C-AS1, IMPACT, ENSG00000287611, LINC01915, CDH2-AS1, DSC2, ENSG00000289619, DSG3, PGDP1, GAREM1, LOC112268208, DTNA, ZSCAN30, ZNF271P, AC011815.1, INO80C, ENSG00000267140,
ENSG00000289891, ELP2, SLC39A6, ENSG00000288917, TPGS2, KIAA1328, AC087683.2, PIAS2, KATNAL2, ENSG00000280212, MIR4527, SNORD58A, RPLP0P11, MRO, MBD2, LOC105372126, WDR7, AC100847.1, LOC105372143, MIR3591, MIR122, ENSG00000267486, RNU6-567P, MC4R, KDSR,
KDSR-DT, SERPINB5, ENSG00000264699, AC005909.2, CCDC102B, ENSG00000264444, ENSG00000278971, ZNF407, ZNF407-AS1, AC009716.1, ZNF516, ZNF516-DT, ENSG00000266256, CCND3P2, ENSG00000266844, ENSG00000267409, AC021594.2, RBFA, TXNL4A, AC090360.1, FGF22, MISP, ENSG00000267530, LOC101928450, MED16,
RNU6-9, ENSG00000279753, ARHGAP45, POLR2E, DAZAP1, REEP6, PCSK4, MBD3, MKNK2, OAZ1, ENSG00000273734, ENSG00000105694, GNG7, SLC39A3, ENSG00000267001, THOP1, NFIC, CACTIN-AS1, CACTIN, ENSG00000289254, SNORD37, ZBTB7A, SIRT6, ANKRD24, MPND,
PLIN4, LRG1, ENSG00000267385, SEMA6B, AC005339.1, MIR7-3HG, MIR7-3, AC005523.2, SAFB2, SAFB, NRTN, CAPS, AC104532.2, RFX2, TNFSF9, ENSG00000269680, VAV1, TRAPPC5, CLEC4GP1, LRRC8E, ADAMTS10, ZNF558, MBD3L1, AC008734.2, ENSG00000267775,
OLFM2, AC020931.1, PPAN, PPAN-P2RY11, AC011511.3, RAVER1, AC114271.1, SMARCA4, ZNF627, ENSG00000269693, ZNF791, ZNF490, JUNB, RTBDN, MAST1, SYCE2, MIR5695, FARSA, STX10, AC011509.1, GIPC1, TECR, DNAJB1, MIR639, ENSG00000269787,
AKAP8, AC005785.1, ENSG00000269516, OR10H1, ZNF861P, ENSG00000291059, CYP4F11, RAB8A, HSH2D, CIB3, KLF2-DT, C19orf44, CALR3, TMEM38A, SMIM7, ENSG00000268790, AC008737.3, F2RL3, AC010463.3, ABHD8, ENSG00000279300, UNC13A, MAP1S, ENSG00000279172, MAST3,
PIK3R2, ENSG00000268173, ENSG00000269145, AC005759.1, PDE4C, CRLF1, HOMER3, ENSG00000269019, ENSG00000064489, RFXANK, ENSG00000213999, BORCS8, ATP13A1, ENSG00000266904, ZNF56P, ZNF486, AC092329.4, ENSG00000269107, ENSG00000283201, AC020905.1, ERVE-5, AC011524.2, LINC00906, AC008507.2, ENSG00000266910,
ENSG00000267692, AC011518.1, NUDT19, ENSG00000267475, TDRD12, AC008736.2, SLC7A9, CEP89, FAAP24, WDR88, AC008738.1, LRP3, KCTD15, LSM14A, GARRE1, AC010504.1, ZNF30, ENSG00000270876, GRAMD1A, ENSG00000269303, FAM187B, DMKN, COX6B1, ENSG00000226510, SYNE4,
ALKBH6, ENSG00000248101, LOC101927572, ZNF146, ZNF565, ZNF585A, ZNF585B, ZNF793, ZNF793-AS1, ZNF607, ENSG00000267552, SPINT2, C19orf33, SPRED3, LGALS7, CCER2, NCCRP1, ENSG00000268510, EID2, ENSG00000269519, ENSG00000269460, AKT2, BLVRB, SPTBN4, RAB4B,
ENSG00000171570, CYP2B7P, CYP2S1, HNRNPUL1, CCDC97, LOC105372401, TMEM91, ENSG00000255730, PRR19, RNU4-60P, LYPD3, PHLDB3, ZNF428, KCNN4, ZNF225-AS1, ZNF225, ZNF226, AC138470.2, ENSG00000267188, ZNF229, MIR4531, ENSG00000252200, ENSG00000288773, BCL3, ENSG00000236807,
LOC124900431, CBLC, BCAM, NECTIN2, APOC1, APOC2, ZNF296, GEMIN7, ENSG00000267348, ENSG00000242675, ERCC2, RTN2, PPM1N, EML2-AS1, GIPR, QPCTL, SNRPD2, FBXO46, SIX5, DMPK, DMWD, SYMPK, FOXA3, IGFL1, AC006262.3,
PPP5C, PTGIR, DACT3, DACT3-AS1, AC008635.1, INAFM1, C5AR2, EHD2, NOP53, SULT2A1, AC011466.1, ZNF114, ENSG00000268186, ODAD1, SYNGR4, TMEM143, CYTH2, LOC105372430, AC022154.1, SEC1P, RASIP1, IZUMO1, AC026803.1, ENSG00000267335, CGB1,
AC011450.1, DKKL1, GFY, ALDH16A1, FLT3LG, ENSG00000273189, BCL2L12, IRF3, FUZ, MIR4751, IZUMO2, MYH14, POLD1, KLK6, KLK9, KLK10, AC011473.1, SIGLECL1, ZNF350, ZNF432, AC011468.5, ZNF841, ENSG00000270248, ZNF480, AC010320.3,
ZNF610, AC010320.4, ZNF528, ZNF528-AS1, ZNF83, LOC122539214, HMGN1P32, NLRP12, PRKCG, TARM1, NDUFA3, OSCAR, CNOT3, MBOAT7, TSEN34, LENG9, KIR3DP1, DNAAF3-AS1, IL11, ISOC2, ZNF865, ZNF787, AC006116.5, ZFP28, ZFP28-DT,
ZNF17, ZIK1, ZNF134, ZSCAN18, LOC124904784, ERVK3-1, ZNF497, ENSG00000252211, ENSG00000268230, ENSG00000269054, ZNF837, RPS5, MIR4754, ZNF584, ENSG00000232098, ZNF132, ENSG00000269473, ZNF446, AC012313.7, SLC27A5, AC012313.9, ZBTB45, SH3YL1, LOC105373346, TMEM18,
AC092159.3, AC144450.1, ENSG00000288786, ADI1, LOC124907725, COLEC11, RSAD2, CMPK2, ENSG00000290023, ENSG00000242136, AC093904.1, ASAP2, IAH1, LOC105373418, ENSG00000289033, E2F6, NTSR2, ENSG00000290030, AC009486.1, MYCNUT, VSNL1, MSGN1, ENSG00000235911, PUM2, RHOB,
ENSG00000290108, AC012506.3, ENSG00000224361, ATAD2B, WDCP, EFR3B, ENSG00000289567, ENSG00000224220, DTNB, ENSG00000217718, RAB10, GAREM2, DRC1, CENPA, AC013472.2, OST4, PREB, TRIM54, PPM1G, KRTCAP3, SUPT7L, SLC4A1AP, CAPN13, MEMO1, DPY30,
ENSG00000288937, SLC30A6, SLC30A6-DT, TTC27, LOC100271832, ENSG00000119812, FEZ2, ENSG00000285925, CDC42EP3, PIRAT1, CYP1B1, AC016995.1, HNRNPLL, GALM, DHX57, MORN2, ENSG00000288992, COX7A2L, RPS13P3, MTA3, ZFP36L2, RN7SL531P, PLEKHH2, C1GALT1C1L, PPM1B,
PREPL, CAMKMT, PRKCE, ENSG00000228481, LINC01820, AC093732.2, AC073283.2, BCYRN1, FOXN2, LOC105374593, CHAC2, ERLEC1, ENSG00000115239, ENSG00000289065, ENSG00000228108, EML6, PRORSD1P, CFAP36, LOC100129434, VRK2, AC068193.1, REL, REL-DT, ENSG00000274769, AHSA2P,
USP34, USP34-DT, TMEM17, ENSG00000228872, UGP2, VPS54, PELI1, AC012368.1, LINC02579, SERTAD2, ACTR2, ENSG00000273763, AC118345.1, MEIS1, ETAA1, LINC01829, ENSG00000203395, ENSG00000283586, GFPT1, ANXA4, SMANTIS, GMCL1, ATP6V1B1-AS1, ENSG00000234896, ZNF638,
ENSG00000289463, DYSF, ENSG00000289615, SPR, SFXN5, PRADC1, CCT7, DGUOK, ENSG00000257800, BOLA3, BOLA3-DT, MOB1A, SLC4A5, INO80B, INO80B-WBP1, MRPL53, REG3A, AC011754.1, LINC01809, ENSG00000228225, SUCLG1, ENSG00000289076, AC022210.2, ENSG00000270532, RETSAT,
ELMOD3, CAPG, PARTICL, USP39, C2orf68, ENSG00000203363, ENSG00000287628, IMMT, AC009309.1, REEP1, CD8A, ENSG00000288734, ENSG00000235571, ENSG00000235186, MRPS5, ZNF892, ENSG00000289370, OR7E102P, ENSG00000236750, DUSP2, SNRNP200, AC021188.1, ITPRIPL1, NEURL3, KANSL3,
CNNM4, COX5B, MGAT4A, CRACDL, AC079447.1, C2orf15, TXNDC9, EIF5B, LINC01849, LOC105373508, IL1R1, LOC124908058, LINC01831, ENSG00000230690, MRPS9-AS1, ENSG00000235522, AC108868.1, GCC2-AS1, MALL, MTLN, MIR4435-2, ENSG00000240350, MERTK, ENSG00000278962, ZC3H6,
CKAP2L, IL1B, IL36A, ZNG1B, AC104653.2, INSIG2, DBI, C2orf76, TMEM37, SCTR-AS1, TMEM177, LOC124907880, CLASP1, NIFK-AS1, NIFK, ENSG00000270798, RNU6-259P, NIFKP9, ERCC3, AC068282.1, LIMS2, WDR33, POLR2D, ENSG00000289982, ENSG00000229758,
AJ239322.2, CCNT2, ENSG00000224043, RAB3GAP1, R3HDM1, ZRANB3, MIR128-1, LCT-AS1, MANEALP1, DARS1, DARS1-AS1, AC114763.2, SFXN4P1, AC023128.1, LINC01911, LOC124900532, ENSG00000231079, MMADHC, MMADHC-DT, AC104777.1, AC079790.1, STAM2, AC079790.2, ARL6IP6, PRPF40A,
GALNT13, NR4A2, CYTIP, UPP2-IT1, OR7E28P, RNU6-580P, MARCHF7, AC009961.1, AC092153.1, SLC4A10, AC062022.2, DPP4, ENSG00000230918, FAP, TTC21B, ENSG00000283657, STK39, ABCB11, ERICH2, GAD1, AC007405.2, TLK1, SLC25A12, ITGA6, RAPGEF4,
LINC01960, CIRSR, SCRN3, ATF2, MIR933, AC096649.1, RPS15AP14, HOXD13, HOXD10, HOXD9, HOXD8, NRAL, LOC124906145, ENSG00000213962, RBM45, FKBP7, CWC22, NEUROD1, CERKL, ENSG00000234595, ITPRID2, PDE1A, AC097500.1, ITGAV, TFPI,
MIR1245A, MIR1245B, ANKAR, INPP1, MFSD6, GLS, STAT4-AS1, STAT4, TMEFF2, CCDC150, ENSG00000282836, LOC124900529, GTF3C3, MOB4, MARS2, RNY4P34, SGO2, ENSG00000237166, ENSG00000290906, BZW1, BZW1-AS1, NIF3L1, PPIL3, ENSG00000289698, STRADB,
MTND5P31, NOP58, SNORD70, AC064836.3, ICA1L, CARF, WDR12, RNU6-474P, AC007679.1, ENSG00000277502, CMKLR2, MIR7845, CREB1, FZD5, PLEKHM3, ENSG00000224839, IDH1, IDH1-AS1, PIKFYVE, CPS1-IT1, BARD1, SNHG31, ENSG00000237525, MREG, XRCC5,
SMARCAL1, ENSG00000235042, ENSG00000287498, CXCR1, CATIP-AS2, USP37, CNOT9, WNT10A, MIR375, MIR3131, ANKZF1, ATG9A, PTPRN, GMPPA, AC053503.5, SLC4A3, LOC124908064, ENSG00000233868, RNF228, ENSG00000233751, ENSG00000278083, WDFY1, ENSG00000286239, IRS1, AC010735.2,
SCYGR1, SCYGR2, TRIP12, FBXO36, ENSG00000283451, RNU6-451P, ENSG00000283202, RNU6-268P, ITM2C, ENSG00000235013, PSMD1, AC017104.1, AC017104.6, DIS3L2, ENSG00000237126, RNU6-107P, NGEF, NEU2, UGT1A11P, UGT1A7, UGT1A6, AC114812.2, UGT1A1, MSL3P1, ENSG00000279218,
ENSG00000237784, SH3BP4, GBX2, GBX2-AS1, COL6A3, MLPH, ENSG00000289261, ASB1, AC145625.2, AC023787.1, AC093802.2, COPS9, KIF1A, MAB21L4, LOC105373973, ENSG00000233806, ENSG00000220804, AL034548.1, C20orf96, ZCCHC3, NRSN2, FAM110A, PSMF1, AL110114.1, ENSG00000234282,
STK35, AL359916.1, SNRPB, ENSG00000256566, EBF4, TMEM239, UBOX5, FASTKD5, DDRGK1, MAVS, AL031670.1, RNF24, ADRA1D, RPS4XP2, PRND, ENSG00000252096, AL121890.5, TMEM230, ENSG00000233578, GPCPD1, SHLD1, TRMT6, MCM8, ENSG00000286235, AL118505.1,
HAO1, PLCB4, SNAP25, MKKS, ENSG00000230990, AL109837.3, LINC00687, SPTLC3, ISM1, AL050320.1, KIF16B, AL049794.2, AL121892.1, PCSK2, AL359511.3, AL132765.2, BANF2, SNORD17, ZNF133, ENSG00000237259, DTD1, EEF1A1P34, SLC24A3-AS1, RIN2, CFAP61,
CRNKL1, FOXA2, ENSG00000230400, LOC124904963, CST3, ENSG00000290390, APMAP, AL035661.2, PYGB, ENSG00000236542, RNU1-94P, POFUT1, PLAGL2, BPIFB4, BPIFB5P, PXMP4, ENSG00000236456, PIGU, ACSS2, UQCC1, GDF5, CEP250, MIR1289-1, RBM39, CNBD2,
EPB41L1, DSN1, RBL1, AL136172.1, MANBAL, AL109614.1, ENSG00000228234, CTNNBL1, AL359555.1, SNORA71A, RALGAPB, ADIG, ENSG00000289012, ENSG00000199691, ENSG00000229976, LINC01370, RNU6-743P, ENSG00000215467, GTSF1L, LINC01728, TOX2, GDAP1L1, ENSG00000168746, TTPAL, SEMG1,
AL021578.1, SYS1-DBNDD2, PIGT, EPPIN, WFDC10A, ELMO2, NCOA3, AL354813.1, ENSG00000234967, ENSG00000287335, AL137078.2, ZNFX1, ZFAS1, SNORD12C, ENSG00000274760, ENSG00000277830, LINC01273, CEBPB, PELATON, RIPOR3, PARD6B, KCNG1, ENSG00000231703, AC006076.1, CYP24A1,
PFDN4, RAE1, AL035541.1, PMEPA1, NKILA, ENSG00000225806, CTSZ, ATP5F1E, ENSG00000289837, PRELID3B, LOC105372703, SS18L1, ENSG00000130703, AL354836.1, CABLES2, RPL7P3, ENSG00000273812, ENSG00000289634, AL357033.3, NTSR1, TCFL5, ENSG00000236527, DIDO1, GID8, ENSG00000272259,
MIR3196, PTK6, AL121829.2, HELZ2, SAMSN1-AS1, NRIP1, AJ009632.2, AJ009632.1, AP001172.1, ENSG00000226580, AP000855.1, ENSG00000231136, RNU2-55P, MRPL39, ATP5PF, GABPA, APP-DT, ADAMTS5, LINC00161, RWDD2B, LINC00189, ENSG00000236056, AP000240.1, KRTAP19-3, KRTAP19-5,
KRTAP21-3, TIAM1, SOD1, ENSG00000234509, SCAF4, EVA1C, ENSG00000238220, PAXBP1, EPCIP-AS1, LINC01690, GART, SON, KCNE1, LINC01436, RNU6-992P, CBR1, ENSG00000289001, LOC105369306, DOP1B, MORC3, AP000692.2, SIM2, ETS2, BRWD1, ENSG00000255568
